GO term: protein localization to uropod
Species: Dictyostelium discoideum
Database: Gene Ontology annotations
Description: A process in which a protein is transported to, or maintained in, a uropod. A uropod is a membrane projection with related cytoskeletal components at the trailing edge of a migrating cell.
Identifier: GO:0036052
Synonyms: protein localisation to uropod
Parent terms: is a protein localization to trailing edge
Aspect: biological process
Evidence codes: IMP mutant phenotype

Genes annotated directly (1):
- pten (3-phosphatidylinositol 3-phosphatase): involved in, IMP (has input mhcA) PMID:19515202
